# diolein transacylation activity (GO:0051265)

Organism: Homo sapiens
Source: miEAA, GO Annotations indirect mature

microRNAs (108):
- hsa-miR-9500
- hsa-miR-6783-3p
- hsa-miR-4769-3p
- hsa-miR-23b-5p
- hsa-miR-4308
- hsa-miR-4465
- hsa-miR-4524b-3p
- hsa-miR-4763-5p
- hsa-miR-4524a-3p
- hsa-miR-6817-5p
- hsa-miR-26a-5p
- hsa-miR-149-3p
- hsa-miR-6825-5p
- hsa-miR-6813-3p
- hsa-miR-20b-5p
- hsa-miR-8074
- hsa-miR-186-3p
- hsa-miR-7112-5p
- hsa-miR-4794
- hsa-miR-130b-5p
- hsa-miR-4309
- hsa-miR-7113-3p
- hsa-miR-17-5p
- hsa-miR-744-5p
- hsa-miR-6832-5p
- hsa-miR-4731-5p
- hsa-miR-6744-3p
- hsa-miR-7151-3p
- hsa-miR-148b-3p
- hsa-miR-1289
- hsa-miR-2113
- hsa-miR-124-3p
- hsa-miR-335-5p
- hsa-miR-4722-3p
- hsa-miR-93-5p
- hsa-miR-5739
- hsa-miR-4735-5p
- hsa-miR-1976
- hsa-miR-6852-5p
- hsa-miR-106b-5p
- hsa-miR-6747-3p
- hsa-miR-6880-5p
- hsa-miR-6785-5p
- hsa-miR-150-5p
- hsa-miR-5582-5p
- hsa-miR-6778-3p
- hsa-miR-6765-3p
- hsa-miR-4699-5p
- hsa-miR-656-5p
- hsa-miR-520h
- hsa-miR-30e-3p
- hsa-miR-4701-5p
- hsa-miR-6513-3p
- hsa-miR-8055
- hsa-miR-26b-5p
- hsa-miR-5189-3p
- hsa-miR-3198
- hsa-miR-4294
- hsa-miR-4687-5p
- hsa-miR-4479
- hsa-miR-652-3p
- hsa-miR-4757-5p
- hsa-miR-197-3p
- hsa-miR-1343-3p
- hsa-miR-4728-5p
- hsa-miR-4727-5p
- hsa-miR-3123
- hsa-miR-5589-5p
- hsa-miR-5010-3p
- hsa-miR-2277-5p
- hsa-miR-519d-3p
- hsa-miR-6742-3p
- hsa-miR-6791-5p
- hsa-miR-664a-5p
- hsa-miR-30a-3p
- hsa-miR-411-5p
- hsa-miR-6823-5p
- hsa-miR-3714
- hsa-miR-520g-3p
- hsa-miR-4279
- hsa-miR-212-5p
- hsa-miR-939-3p
- hsa-miR-3910
- hsa-miR-506-3p
- hsa-miR-23a-5p
- hsa-miR-1297
- hsa-miR-4438
- hsa-miR-1304-5p
- hsa-miR-764
- hsa-miR-20a-5p
- hsa-miR-4292
- hsa-miR-6134
- hsa-miR-8062
- hsa-miR-4775
- hsa-miR-1228-3p
- hsa-miR-6727-3p
- hsa-miR-7854-3p
- hsa-miR-6797-5p
- hsa-miR-6807-5p
- hsa-miR-1249-5p
- hsa-miR-155-5p
- hsa-miR-30d-3p
- hsa-miR-129-5p
- hsa-miR-552-3p
- hsa-miR-590-3p
- hsa-miR-6504-3p
- hsa-miR-6883-5p
- hsa-miR-6878-3p
